Organism: Mus musculus
Source: miEAA, GO Annotations indirect mature

microRNAs (12):
mmu-miR-466d-5p, mmu-miR-375-3p, mmu-miR-466k, mmu-miR-1902, mmu-miR-466i-5p, mmu-miR-5101, mmu-miR-466l-5p, mmu-miR-126a-3p, mmu-miR-223-3p, mmu-miR-466f, mmu-miR-181a-5p, mmu-miR-155-5p

microRNA set: collagen-activated signaling pathway (GO:0038065)
